# Neurilemmoma

Organism: Homo sapiens
Source: Comparative Toxicogenomics Database

Marker or mechanism genes (4):
- AXL (AXL receptor tyrosine kinase): PMID 25551830
- EED (embryonic ectoderm development): PMID 25119042
- NF1 (neurofibromin 1): PMID 25119042
- SUZ12 (SUZ12 polycomb repressive complex 2 subunit): PMID 25119042

Therapeutic target genes (1):
- WT1 (WT1 transcription factor): PMID 25474318

Identifier: MESH:D009442
